Gene list: dendrite morphogenesis (GO:0048813)
Species: Drosophila melanogaster
Database: FlyEnrichr library GO Biological Process GeneRIF
Set type: genes linked to the term through PubMed papers that mention both

Genes (17):
- chinmo (Chronologically inappropriate morphogenesis)
- wg (wingless)
- fra (frazzled)
- net (net)
- spen (split ends)
- DAAM (Dishevelled Associated Activator of Morphogenesis)
- Dscam1 (Down syndrome cell adhesion molecule 1)
- ct (cut)
- Yif1 (Yip1-interacting factor 1)
- Tmc (Transmembrane channel-like)
- Moe (Moesin)
- alphaTub84B (alpha-Tubulin at 84B)
- Sema1a (Semaphorin 1a)
- Inx3 (Innexin 3)
- EcR (Ecdysone receptor)
- kn (knot)
- Khc (Kinesin heavy chain)
